Pathway: very long chain fatty acid biosynthesis
Species: Mus musculus
Database: MouseCyc, ConsensusPathDB

Genes (2):
- Mecr (mitochondrial trans-2-enoyl-CoA reductase)
- Pecr (peroxisomal trans-2-enoyl-CoA reductase)
